Highly expressed in Smooth muscle cell brain
Homo sapiens, miEAA, Cellular miRNAome Highly expressed mature

microRNAs (10):
- hsa-let-7f-5p
- hsa-miR-100-5p
- hsa-miR-21-5p
- hsa-miR-143-3p
- hsa-miR-92a-3p
- hsa-let-7a-5p
- hsa-miR-22-3p
- hsa-miR-99b-5p
- hsa-miR-30a-5p
- hsa-miR-127-3p
